Organism: Xenopus laevis
Source: Alliance of Genome Resources disease annotations
Evidence codes: IEA electronic annotation

Associated genes (2):
- nr2f2.L (nuclear receptor subfamily 2 group F member 2 L homeolog): implicated via orthology, IEA based on NR2F2 (Hsa)
- nr2f2.S (nuclear receptor subfamily 2 group F member 2 S homeolog): implicated via orthology, IEA based on NR2F2 (Hsa)

Disease: 46,XX sex reversal 5
A 46,XX sex reversal that is characterized by genital virilization in 46,XX individuals, associated with congenital heart disease and variable somatic anomalies including blepharophimosis-ptosis-epicanthus inversus syndrome and congenital diaphragmatic hernia and that has material basis in heterozygous mutation in the NR2F2 gene on chromosome 15q26.
Identifier: DOID:0080943
Synonyms: SRXX5
Parent terms: is a autosomal dominant disease; is a 46,XX sex reversal
